GO term: pollen sperm cell differentiation
Species: Arabidopsis thaliana
Database: Gene Ontology annotations
Description: The process in which a relatively unspecialized cell acquires specialized features of a haploid sperm cell within the plant gametophyte.
Identifier: GO:0048235
Synonyms: male gametophyte sperm cell differentiation
Parent terms: is a developmental process involved in reproduction; is a cell differentiation; part of male gamete generation; part of microgametogenesis
Aspect: biological process
Evidence codes: IBA biological aspect of ancestor; IEA electronic annotation; IEP expression pattern; IGI genetic interaction; IMP mutant phenotype; TAS traceable author statement

Genes annotated directly (36):
- MMD1 (RING/FYVE/PHD zinc finger superfamily protein): involved in, IMP PMID:12782723
- QRT2 (Pectin lyase-like superfamily protein): acts upstream of or within, IMP PMID:8197459
- LRL2 (LJRHL1-like 2): acts upstream of or within, IGI with LRL1 PMID:28585562
- LRL1 (LJRHL1-like 1): acts upstream of or within, IGI with LRL2 PMID:28585562
- DAZ1 (C2H2-like zinc finger protein): acts upstream of or within, IEP PMID:21285328
- GEX2 (gamete expressed 2): acts upstream of or within, IEP PMID:21285328 | involved in, IBA
- GPAT1 (glycerol-3-phosphate acyltransferase 1): acts upstream of or within, IMP PMID:12897259
- MYB81 (myb domain protein 81): involved in, IBA
- MYB33 (myb domain protein 33): involved in, IBA
- COPT1 (copper transporter 1): acts upstream of or within, IMP PMID:14726516
- DAU2 (transmembrane protein, putative (DUF679)): acts upstream of or within, IEP PMID:21285328
- HAP2 (hapless 2): acts upstream of or within, IEP PMID:21285328 | involved in, IBA
- A7 (Bifunctional inhibitor/lipid-transfer protein/seed storage 2S albumin superfamily protein): acts upstream of or within, TAS PMID:9687065
- DAN1 (Alba DNA/RNA-binding protein): acts upstream of or within, IEP PMID:21285328
- MYB65 (myb domain protein 65): involved in, IBA
- DAA1 (P-loop containing nucleoside triphosphate hydrolases superfamily protein): acts upstream of or within, IEP PMID:21285328
- TIP5;1 (tonoplast intrinsic protein 5;1): acts upstream of or within, IEP PMID:21285328
- DAU1 (TRM32-like protein (DUF3741)): acts upstream of or within, IEP PMID:21285328
- CER3 (Fatty acid hydroxylase superfamily): acts upstream of or within, IMP PMID:14756310
- ARP4 (actin-related protein 4): acts upstream of or within, IMP PMID:15743449
- MAPKKK20 (mitogen-activated protein kinase kinase kinase 20): acts upstream of or within, IEP PMID:21285328
- MGH3 (male-gamete-specific histone H3): acts upstream of or within, IEP PMID:21285328
- DUO1 (myb-like HTH transcriptional regulator family protein): acts upstream of or within, IMP PMID:15618418 | involved in, IMP PMID:15618418; IEP PMID:15694308; IMP PMID:15694308; IMP PMID:19300502; 4 more
- OPT8 (oligopeptide transporter 8): acts upstream of or within, IEP PMID:21285328
- DAZ3 (zinc finger (C2H2 type) family protein): acts upstream of or within, IEP PMID:21285328
- MYB101 (myb domain protein 101): involved in, IMP PMID:23791732; IMP PMID:24278028; IBA; IEA
- DAZ2 (C2H2-like zinc finger protein): acts upstream of or within, IEP PMID:21285328
- MYB97 (myb domain protein 97): involved in, IMP PMID:23791732; IMP PMID:24278028; IBA; IEA
- BCP1 (homolog of Brassica campestris pollen protein 1): acts upstream of or within, IMP PMID:7892232
- DAF1 (F-box family protein): acts upstream of or within, IEP PMID:21285328
- AT1G60460 (uncharacterized protein): acts upstream of or within, IMP PMID:26917763 | involved in, IMP PMID:28855712
- DAW1 (Transducin/WD40 repeat-like superfamily protein): acts upstream of or within, IEP PMID:21285328
- IMPA-8 (importin alpha isoform 8): acts upstream of or within, IEP PMID:21285328
- AT2G46040 (ARID/BRIGHT AND ELM2 DNA-binding domain-containing protein): acts upstream of or within, IMP PMID:25057814 | involved in, IBA
- MYB120 (myb domain protein 120): involved in, IMP PMID:23791732; IMP PMID:24278028; IBA
- PCR11 (PLANT CADMIUM RESISTANCE 11): acts upstream of or within, IEP PMID:21285328
